ABC-1
Homo sapiens, Harmonizome dataset COSMIC Cell Line Gene CNV Profiles

Set type: cell line
Association: gene-cell line associations by copy number variation of gene across cell lines
Measurement: copy number variation by microarray

High copy number (276):
RAD21L1, ANGPT4, SLC52A3, RSPO4, SDCBP2-AS1, TCF15, SNPH, FKBP1A-SDCBP2, FAM110A, PSMF1, SCRT2, FKBP1A, SDCBP2, CSNK2A1, SRXN1, C20orf202, TMEM74B, SIRPA, ZNF616, NSFL1C, LOC100289473, SIRPG, STK35, HAO1, SIRPD,
SIRPB2, PDYN, LAMP5, TMX4, PCED1A, NOP56, ZNF577, EBF4, IDH3B, ITPA, ZNF649, UBOX5, NDUFAF5, ESF1, MRPS26, DNAAF9, FPR3, ZNF432, SLC4A11, PAK5, TMEM239, LZTS3, ZNF350, VPS16, ATRN,
SNORD110, ZNF614, AVP, OXT, GNRH2, ZNF613, ZNF615, FASTKD5, SNAP25, BTBD3, UBOX5-AS1, DDRGK1, ZNF841, MIR1292, SEL1L2, CPXM1, C20orf141, TMC2, TGM3, TGM6, SNAP25-AS1, PLCB1, SNORD119, SNRPB, ANKEF1,
ZNF343, SPTLC3, ISM1, ISM1-AS1, TASP1, GGTLC1, CST5, MUC4, MUC20, CST2, CST4, CST1, CST9L, CST9, CST3, CST13P, CST8, CSTL1, NXT1, CST11, NAPB, GZF1, PLEKHG4B, LRRC14B, CLPTM1L,
IRX4, PDCD6, IRX2, CCDC127, UBE2QL1, SDHA, IRX2-DT, EXOC3-AS1, MIR4457, AHRR, MED10, MIR4456, EXOC3, TPPP, MIR4277, CEP72, MRPL36, SLC9A3, SLC9A3-OT1, MIR4454, NDUFS6, TRIP13, SLC6A19, LOC100996325, LINC02145,
CFAP90, TERT, LPCAT1, SLC6A3, ADAMTS16, SDHAP3, LOC728613, IRX1, SLC6A18, ROPN1L, FASTKD3, ANKRD33B, ROPN1L-AS1, ATPSCKMT, CCT5, CMBL, DAP, ZDHHC11, MARCHF6, MTRR, LOC729506, MIR4636, MIR4458, C5orf22, TARS1,
BASP1-AS1, DROSHA, NPR3, SNORD72, MARCHF11, SEMA5A, BASP1, LOC100506548, RPL37, CARD6, RETREG1, SNORD123, ZNF622, TTC33, LOC340113, TAS2R1, SUB1, PRKAA1, RXFP3, SLC45A2, C7, MROH2B, PLCXD3, AMACR, C1QTNF3,
LOC401177, MYO10, PTGER4, DAB2, DNAH5, MIR4637, EGFLAM, MIR3650, FYB1, RICTOR, SLC1A3, EGFLAM-AS4, NUP155, C9, LOC100130744, EGFLAM-AS2, LIFR, GDNF-AS1, GDNF, OTULINL, ANKH, C6, CPLANE1, WDR70, LOC648987,
ANXA2R, TRIO, LOC646719, RIMOC1, GHR, FBXO4, LOC153684, ZBTB35, CCL28, LOC100132356, NIPBL, OXCT1, HMGCS1, LOC100506639, OSMR, MRPS30, CCDC152, UGT3A1, PAIP1, SKP2, TMEM267, SELENOP, LMBRD2, UGT3A2, FBXL7,
MIR580, RANBP3L, C5orf34, FGF10, HCN1, NNT, LOC340107, FSTL5, SLX4IP, JAG1, MKKS, PLCB4, LOC339593, PTPRA, FLRT3, SYNDIG1, MIR570, FLJ33581, MACROD2, SI, BCHE, SERPINI2, SLITRK3, SNORA51, ZBBX,
GOLIM4, WDR49, SERPINI1, PDCD10, MIR551B, EGFEM1P, LOC442132, BRD9, ADCY2, MIR4279, MTMR12, ZFR, ADAMTS12, LOC285692, GOLPH3, PDZD2, CTNND2, LSP1P3, CDH6, PRDM9, CDH10, PMCHL1, CDH9, GUSBP1, CDH18,
CDH12

Low copy number (14):
- PBRM1 (polybromo 1)
- CD93 (CD93 molecule)
- THBD (thrombomodulin)
- SSTR4 (somatostatin receptor 4)
- FOXA2 (forkhead box A2)
- LINC00656 (long independently transcribed non-coding RNA 656)
- LINC00261 (long independently transcribed non-coding RNA 261)
- APOL5 (apolipoprotein L5)
- RBFOX2 (RNA binding fox-1 homolog 2)
- VCAN (versican)
- LOC284788 (uncharacterized LOC284788)
- PSG4 (pregnancy specific beta-1-glycoprotein 4)
- HCG4B (HLA complex group 4B)
- LOC284344 (uncharacterized LOC284344)
